microRNA set: cell-cell adhesion in response to extracellular stimulus (GO:0140039)
Species: Homo sapiens
Database: miEAA, GO Annotations indirect mature

microRNAs (84):
- hsa-miR-1247-3p
- hsa-miR-126-3p
- hsa-miR-1273h-3p
- hsa-miR-1277-5p
- hsa-miR-130a-5p
- hsa-miR-136-5p
- hsa-miR-155-5p
- hsa-miR-15a-3p
- hsa-miR-181a-5p
- hsa-miR-181b-5p
- hsa-miR-181c-5p
- hsa-miR-181d-5p
- hsa-miR-1827
- hsa-miR-186-5p
- hsa-miR-190a-3p
- hsa-miR-1910-3p
- hsa-miR-200a-3p
- hsa-miR-211-3p
- hsa-miR-2116-5p
- hsa-miR-219b-3p
- hsa-miR-22-5p
- hsa-miR-23a-3p
- hsa-miR-23b-3p
- hsa-miR-23c
- hsa-miR-2467-3p
- hsa-miR-302f
- hsa-miR-30c-5p
- hsa-miR-3127-5p
- hsa-miR-3145-5p
- hsa-miR-3183
- hsa-miR-3612
- hsa-miR-3678-3p
- hsa-miR-3691-3p
- hsa-miR-377-5p
- hsa-miR-3929
- hsa-miR-4252
- hsa-miR-4257
- hsa-miR-4262
- hsa-miR-4270
- hsa-miR-4433a-3p
- hsa-miR-4441
- hsa-miR-4478
- hsa-miR-4529-5p
- hsa-miR-455-3p
- hsa-miR-4649-3p
- hsa-miR-4677-5p
- hsa-miR-4683
- hsa-miR-4722-5p
- hsa-miR-4723-3p
- hsa-miR-4768-3p
- hsa-miR-485-5p
- hsa-miR-5011-5p
- hsa-miR-506-5p
- hsa-miR-5092
- hsa-miR-519d-5p
- hsa-miR-548ae-3p
- hsa-miR-548ah-3p
- hsa-miR-548aj-3p
- hsa-miR-548am-3p
- hsa-miR-548aq-3p
- hsa-miR-548j-3p
- hsa-miR-548x-3p
- hsa-miR-5694
- hsa-miR-6074
- hsa-miR-6086
- hsa-miR-6499-3p
- hsa-miR-650
- hsa-miR-6511a-5p
- hsa-miR-6516-5p
- hsa-miR-665
- hsa-miR-6754-5p
- hsa-miR-6769b-3p
- hsa-miR-6807-5p
- hsa-miR-6808-5p
- hsa-miR-6844
- hsa-miR-6845-3p
- hsa-miR-6856-3p
- hsa-miR-6884-5p
- hsa-miR-6888-5p
- hsa-miR-6893-5p
- hsa-miR-7110-3p
- hsa-miR-7160-5p
- hsa-miR-940
- hsa-miR-96-3p
